peptidyl-proline 3-dioxygenase activity
Gallus gallus, Gene Ontology annotations

Catalysis of the reaction: peptidyl L-proline + 2-oxoglutarate + O2 = peptidyl trans-3-hydroxy-L-proline + succinate + CO2.

Identifier: GO:0031544
Parent terms: is a peptidyl-proline dioxygenase activity
Child terms with annotated genes: procollagen-proline 3-dioxygenase activity (3)
Aspect: molecular function
Evidence codes: IEA electronic annotation

Genes annotated directly (1):
- OGFOD1 (2-oxoglutarate and iron dependent oxygenase domain containing 1): enables, IEA

Further genes annotated to more specific terms (3):
P3H3, P3H1, P3H2
